P11.ap
Caenorhabditis elegans, WormBase anatomy annotations

post-embryonic cell of pedigree P11.ap

Identifier: WBbt:0007229
Parent terms: is a post-embryonic cell

Genes expressed here (1):
- mab-5 (Homeobox protein mab-5): WBPaper00001798
